Organism: Homo sapiens
Source: Enrichr library Elsevier Pathway Collection
Set type: genes taking part in a curated pathway
Resource: http://www.transgene.ru/disease-pathways/

Genes (37):
ADORA1, ADRB1, ADRB2, ADRB3, AKT1, ANGPTL4, AQP7, CAV1, FABP4, FOXO1, FOXO3, GCG, GCGR, GNAS, INS, INSR, IRS1, IRS2, LIPE, MAP3K14, MGLL, NFKBIA, NPPA, NPPB, NPR1,
NR3C1, PDE3B, PLAAT3, PLIN1, PNPLA2, PRKG1, PTGER3, SLC27A1, TNF, TNFRSF1A, TRADD, TRAF2

Gene list: Lipolysis Regulation in Adipocyte
